N-methyltransferase activity
Gallus gallus, Gene Ontology annotations

Catalysis of the transfer of a methyl group to the nitrogen atom of an acceptor molecule.

Identifier: GO:0008170
Parent terms: is a methyltransferase activity
Child terms with annotated genes: rRNA (adenine-N6,N6-)-dimethyltransferase activity (4); phosphatidyl-N-methylethanolamine N-methyltransferase activity (1); mRNA 5'-cap (guanine-N7-)-methyltransferase activity (1); phenylethanolamine N-methyltransferase activity (1); phosphatidylethanolamine N-methyltransferase activity (1); rRNA (adenine-N6-)-methyltransferase activity (1); arginine N-methyltransferase activity (8); lysine N-methyltransferase activity (50); glycine N-methyltransferase activity (1); protein-L-histidine N-tele-methyltransferase activity (2); protein-glutamine N-methyltransferase activity (2); histamine N-methyltransferase activity (1); rRNA (uridine-N3-)-methyltransferase activity (2); rRNA (cytosine-N4-)-methyltransferase activity (1); protein-L-histidine N-pros-methyltransferase activity (2); tRNA (guanine(10)-N2)-methyltransferase activity (1); tRNA (guanine(6)-N2)-methyltransferase activity (1); tRNA (guanine(7)-N2)-methyltransferase activity (1); tRNA (guanine(27)-N2)-dimethyltransferase activity (1)
Aspect: molecular function
Evidence codes: IEA electronic annotation

Genes annotated directly: enables, IEA (5):
- HEMK1 (HemK methyltransferase family member 1)
- HNMT (histamine N-methyltransferase)
- LOC771456 (histamine N-methyltransferase-like)
- METTL5 (methyltransferase like 5)
- SETD3 (SET domain containing 3, actin histidine methyltransferase)

Further genes annotated to more specific terms (76):
- ASH1L (ASH1 like histone lysine methyltransferase)
- ATPSCKMT (ATP synthase c subunit lysine N-methyltransferase)
- CAMKMT (calmodulin-lysine N-methyltransferase)
- CARNMT1 (carnosine N-methyltransferase 1)
- DIMT1 (DIM1 dimethyladenosine transferase 1 homolog)
- DOT1L (DOT1 like histone lysine methyltransferase)
- EEF1AKMT1 (eukaryotic translation elongation factor 1 alpha lysine methyltransferase 1)
- EEF2KMT (eukaryotic elongation factor 2 lysine methyltransferase)
- EHMT1 (euchromatic histone lysine methyltransferase 1)
- ETFBKMT (electron transfer flavoprotein beta subunit lysine methyltransferase)
- EZH1 (enhancer of zeste 1 polycomb repressive complex 2 subunit)
- EZH2 (enhancer of zeste 2 polycomb repressive complex 2 subunit)
- FAM173A (family with sequence similarity 173 member A)
- FBXO11 (F-box protein 11)
- FDXACB1 (ferredoxin-fold anticodon binding domain containing 1)
- GNMT (glycine N-methyltransferase)
- JARID2 (jumonji and AT-rich interaction domain containing 2)
- KMT2A (lysine methyltransferase 2A)
- KMT2C (lysine methyltransferase 2C)
- KMT2D (lysine methyltransferase 2D)
- KMT5A (lysine methyltransferase 5A)
- KMT5B (lysine methyltransferase 5B)
- LOC107050768 (histone-lysine N-methyltransferase SETD1A-like)
- LOC431092 (endothelin-converting enzyme 2-like)
- MECOM (MDS1 and EVI1 complex locus)
- METTL10 (methyltransferase like 10)
- METTL13 (methyltransferase like 13)
- METTL15 (methyltransferase 15, mitochondrial 12S rRNA N4-cytidine)
- METTL18 (methyltransferase like 18)
- METTL21A (methyltransferase like 21A)
- METTL21C (methyltransferase like 21C)
- METTL22 (methyltransferase like 22)
- METTL23 (methyltransferase like 23)
- METTL25B (methyltransferase like 25B)
- METTL9 (methyltransferase like 9)
- N6AMT1 (N-6 adenine-specific DNA methyltransferase 1 (putative))
- NDUFAF7 (NADH:ubiquinone oxidoreductase complex assembly factor 7)
- NSD1 (nuclear receptor binding SET domain protein 1)
- PEMT (phosphatidylethanolamine N-methyltransferase)
- PNMT (phenylethanolamine N-methyltransferase)
- PRDM16 (PR/SET domain 16)
- PRDM2 (PR/SET domain 2)
- PRDM6 (PR/SET domain 6)
- PRDM8 (PR/SET domain 8)
- PRMT1 (protein arginine methyltransferase 1)
- PRMT3 (protein arginine methyltransferase 3)
- PRMT5 (protein arginine methyltransferase 5)
- PRMT7 (protein arginine methyltransferase 7)
- PRMT9 (protein arginine methyltransferase 9)
- RNMT (RNA guanine-7 methyltransferase)
- SETBP1 (SET binding protein 1)
- SETD1A (SET domain containing 1A)
- SETD2 (SET domain containing 2)
- SETD4 (SET domain containing 4)
- SETD5 (SET domain containing 5)
- SETD6 (SET domain containing 6)
- SETD7 (SET domain containing lysine methyltransferase 7)
- SETDB1 (SET domain bifurcated histone lysine methyltransferase 1)
- SETDB2 (SET domain bifurcated 2)
- SMYD1 (SET and MYND domain containing 1)
- SMYD2 (SET and MYND domain containing 2)
- SMYD3 (SET and MYND domain containing 3)
- SMYD4 (SET and MYND domain containing 4)
- SMYD5 (SMYD family member 5)
- SPOUT1 (SPOUT domain containing methyltransferase 1)
- SUV39H2 (suppressor of variegation 3-9 homolog 2)
- TFB1M (transcription factor B1, mitochondrial)
- TFB2M (transcription factor B2, mitochondrial)
- THUMPD3 (THUMP domain containing 3)
- TP53BP1 (tumor protein p53 binding protein 1)
- TRMT11 (tRNA methyltransferase 11 homolog)
- TRMT1L (tRNA methyltransferase 1 like)
- VCPKMT (valosin containing protein lysine methyltransferase)
- WHSC1 (Wolf-Hirschhorn syndrome candidate 1)
- WHSC1L1 (Wolf-Hirschhorn syndrome candidate 1-like 1)
- ZCCHC4 (zinc finger CCHC-type containing 4)
